neurexin family protein binding
Caenorhabditis elegans, Gene Ontology annotations

Binding to a neurexin, a synaptic cell surface protein related to latrotoxin receptor, laminin and agrin. Neurexins act as cell recognition molecules at nerve terminals.

Identifier: GO:0042043
Parent terms: is a signaling receptor binding
Aspect: molecular function
Evidence codes: IBA biological aspect of ancestor

Genes annotated directly (1):
- nlg-1 (Carboxylesterase type B domain-containing protein;Neuroligin-1): enables, IBA
